Disease: heart septal defect
Species: Drosophila melanogaster
Database: Alliance of Genome Resources disease annotations
Description: Abnormalities in any part of the HEART SEPTUM resulting in abnormal communication between the left and the right chambers of the heart. The abnormal blood flow inside the heart may be caused by defects in the ATRIAL SEPTUM, the VENTRICULAR SEPTUM, or both.
Identifier: DOID:1681
Synonyms: cardiac septal defects; congenital heart septal defects; congenital septal defect of heart; heart septal defects; septal defect
Parent terms: is a congenital heart disease
Child terms with annotated genes: syndromic microphthalmia 2 (1); ventricular septal defect (39); atrial heart septal defect (28)
Evidence codes: IEA electronic annotation

Associated genes (4):
- bi (bifid): implicated via orthology, IEA based on TBX2 (Hsa)
- CG14882 (uncharacterized protein): implicated via orthology, IEA based on MTRR (Hsa)
- Creld (Cysteine rich with EGF like domains): implicated via orthology, IEA based on CRELD1 (Hsa)
- wit (wishful thinking): implicated via orthology, IEA based on BMPR2 (Hsa)

Further genes annotated to more specific terms (50):
- Nepl7 (Neprilysin-like 7)
- Ndf (Nucleosome-destabilizing factor)
- tin (tinman)
- Nepl19 (Neprilysin-like 19)
- org-1 (optomotor-blind-related-gene-1)
- Oseg2 (Outer segment 2)
- Pvr (PDGF- and VEGF-receptor related)
- Eip78C (Ecdysone-induced protein 78C)
- CRMP (Collapsin Response Mediator Protein)
- bves (bves)
- Dim1 (Dim1)
- Nep3 (Neprilysin 3)
- tld (tolloid)
- CG7560 (uncharacterized protein)
- Nepl14 (Neprilysin-like 14)
- Mks1 (Meckel syndrome, type 1)
- mid (midline)
- HLH54F (HLH54F)
- Strump (Strumpellin)
- Nepl12 (Neprilysin-like 12)
- CG9951 (uncharacterized protein)
- csw (corkscrew)
- Ccn (Ccn)
- salm (spalt major)
- mbc (myoblast city)
- H15 (H15)
- ph-p (polyhomeotic proximal)
- Dhc1 (Dynein heavy chain 1)
- CG14073 (uncharacterized protein)
- tup (tailup)
- Ser (Serrate)
- tok (tolkin)
- kl-3 (male fertility factor kl3)
- ush (u-shaped)
- Eph (Eph receptor tyrosine kinase)
- Dhc93AB (Dynein heavy chain at 93AB)
- salr (spalt-related)
- Hira (hira)
- ph-d (polyhomeotic distal)
- NFAT (NFAT nuclear factor)
- Mhc (Myosin heavy chain)
- RecQ4 (RecQ4 helicase)
- CG8202 (uncharacterized protein)
- Sos (Son of sevenless)
- dom (domino)
- pug (pugilist)
- Hey (Hairy/E(spl)-related with YRPW motif)
- pnr (pannier)
- dpp (decapentaplegic)
- Eip75B (Ecdysone-induced protein 75B)
